Gene list: MP:0009546 absent gastric milk in neonates
Species: Mus musculus
Database: Enrichr library MGI Mammalian Phenotype 2017
Set type: genes associated with a phenotype

Genes (73):
Pcca Cebpa Dmbx1 Scn2a Krt5 Syne1 Tcf7l2 Pkdcc Hap1 Slc18a2 Gsx2 Snrpn Rln1 Gba1 Bcl11b Crlf1 Tgfb3 Cdkn1c Bclaf1 Dlx5 Unc13a Jph1 Grin1 Slc23a1 Safb
Afap1 Dhrs3 Dhcr7 Ascl1 Cers3 Gnas Dach1 Dlg1 Pip5k1c Brinp1 Peg3 Mmut Ntn1 Alx1 Klf7 Gne Atg5 Gad1 Atf5 Neurl1a Magel2 Slc27a4 Grb2 Dmrta2 St14
Tor1a Tlx3 Fgfr3 Msx1 Cpeb4 Mnt Slc6a9 Hoxc4 Grin2b Fbxl12 Grid2 Usf2 G0s2 Pck1 Errfi1 Lgr5 Psip1 Runx1t1 Ehmt1 Pou4f1 Dmtf1 Esrrg Cyp1a2
